Organism: Homo sapiens
Source: Harmonizome dataset Pathway Commons Protein-Protein Interactions
Set type: interacting protein
Association: protein-protein associations from low-throughput or high-throughput protein-protein interaction data
Measurement: association by data aggregation

Genes (327):
ATP5PO, TRAP1, PPA2, SMYD4, PLEKHH1, HADHB, SH3RF1, FRMD6, SLC25A10, APP, CLEC11A, TEX2, HSD17B4, PFDN2, ABCA9, ANLN, PHF20, ARID4B, MYO18A, SDF4, MAP1A, CROCC, ZC3H18, CCM2L, CDC42EP1,
DENND6B, IMMT, COL17A1, GABRR1, SIPA1L3, ETV3, JUN, SAMD9L, MATN4, PGD, SNX19, PRRC2A, EXOSC1, MAST4, TBL2, ERBIN, SBNO2, CFL1, CDC26, RRP1B, TPP1, TXN, FAF2, MCM3AP, MAP3K5,
BRWD1, CALCOCO2, ACACB, DDX47, ZBTB18, RAB11FIP5, NOMO2, FZR1, RBFA, XYLT1, OPHN1, PKM, ZBTB40, TDG, SDHA, AGK, RBFOX2, USP48, MAP7D1, BUB1, MAGEB10, RPS16, CEP170, RIMS2, PLOD2,
HOXB5, ZFHX3, TENM2, TUBB3, SACS, FERMT3, TAF2, SMARCA5, MED12L, HSPB1, ZNF106, FANCM, BICRA, ADAMTS20, CNOT4, CALD1, UBTF, SGO2, MAGI1, UBA52, MFHAS1, CENPV, KLC2, PTBP1, TPH1,
TMEM131L, TOPBP1, TRPM1, PADI2, MAX, SQOR, NPC1L1, RUNX1, CPSF2, MRPL14, EP400, MCTP2, CYP2U1, GFPT1, AGPAT1, NCOR1, RPL26L1, CHAF1B, BAHCC1, MAP3K7, CEP55, IL16, PSEN1, RRM1, NUP98,
PPIP5K2, OBSCN, SUCLG2, H2AZ1, KIF12, ATM, POLR3A, MUC5AC, DYNC1LI1, ZNF703, GSK3B, ABCA1, MCM4, MAP3K1, FLNA, SHE, GEMIN5, IL1B, PALD1, RUNX2, KALRN, RPS27L, POLG, CKAP4, RAD50,
PSMC1, KIAA0319, SMTN, NAV3, RALGAPA1, IGF2BP2, KARS1, CTBP1, GTF2F2, XKRX, MCF2L2, NFIL3, DACT1, PPP2R3B, FOXC2, PSMA3, LCN12, H1-1, TRAK1, ZNF740, BRD10, CDK5RAP2, RPP30, RFX7, CNOT11,
RBM10, TNR, MIDEAS, FASTKD1, UBC, ALPK3, APBA2, FOSL2, PDLIM4, TNPO1, ITGAL, KLC1, SUCLG1, WDFY3, ABRA, SERPINH1, LGALS7B, UBA1, APBB1, LUZP1, USP36, DNAH8, MYO1D, SHANK2, KIF20B,
ZNF586, SLK, USP10, SMC6, FN1, CSF1, DENND3, ARG1, KIF2A, EHHADH, PSMD2, HCFC2, DYNLRB1, KLF10, ATP5F1C, SNRPD2, NPR1, LBX2, FRMPD4, CDV3, PCBP2, SEC11C, UQCRFS1, CFAP91, FZD10,
TMPRSS11A, MRTFA, INSM1, PAX8, NCOR2, PDS5B, ELFN1, H2BC14, KANK2, CTR9, TRABD2A, ADNP, PHF6, TRRAP, H3-3A, PLA2G4A, CNTN5, LGALS1, TNFRSF18, PRR11, TUBB6, SYNE1, ARFGAP1, ABCB1, AIFM2,
LIMS1, RAG1, PITX2, BPTF, DIRAS2, ERP44, LOX, QPCTL, ST6GALNAC6, MTRF1, OTUD4, MYC, NRDC, RPS2, DIP2B, SNRPF, TNS2, CSMD2, FAM117B, MUC3A, CYBA, DDX51, ACACA, TUFM, DPM1,
PRG4, PDHA2, LRP1B, MIB1, ZC3H7B, RPS21, DNAJB12, PML, PRKAR1B, AHNAK, DUSP15, ZZEF1, SETX, RBM39, ZNF541, NAIP, YAF2, POP4, WIPF1, KMT2A, AP4B1, C4A, DHX58, H2AC4, HIRA,
RPRD2, EPC1, GTF3C4, MDM2, ARID5B, ATP6V1D, AHNAK2, AJAP1, NPTX2, CBFB, SPATA31H1, TUBA4A, ETV6, GPR158, MRGBP, SETDB1, ACTC1, HK1, PREX2, ZNF354B, KCNG3, CAVIN3, CACNA1G, HOXA10, DDX24,
TRIP12, HNRNPC

Set: CLSTN1
calsyntenin 1. This gene is a member of the calsyntenin family, a subset of the cadherin superfamily. The encoded transmembrane protein, also known as alcadein-alpha, is thought to bind to kinesin-1 motors to mediate the axonal anterograde transport of certain types of vesicle. Amyloid precursor protein (APP) is trafficked via these vesicles and so this protein is being investigated to see how it might contribute to the mechanisms underlying Alzheimer's disease. Alternative splicing results in multiple transcript variants. [provided by RefSeq, Nov 2014] (NCBI Entrez Gene Database, 22883)
Link: http://www.ncbi.nlm.nih.gov/gene/22883
